# POU5F1B (POU class 5 homeobox 1B)

Organism: Homo sapiens
Source: ChEA3 tissue library, brain
Content: genes co-expressed with the factor in samples of this tissue

Co-expressed genes (300):
SHISAL2A, LDHAL6CP, PRRG4, HTRA4, RP11-295P22.4, HSD17B2, ANKRD10, TNFRSF9, RP11-153M7.3, F2RL3, OLA1P3, TECRL, KCNK6, PDE6A, RDH16, ACSM2A, TCF23, RP11-359I18.1, SLFN12L, RP5-1000K24.2, CASP2, HCAR1, FABP12, PTPN7, NIBAN3,
RP11-307A17.2, TRA2A, CABP4, CYP1A2, GTF2IP7, TMEM236, TPH2, MOCOS, UGT1A1, C1orf56, RP11-526A4.1, CTCFL, PTGIR, KIR3DX1, GGT6, ZNF286A, CASP14, RP11-749H20.3, TOGARAM2, PARP15, EFCAB3, GALR1, ZNF969P, POTEC, PABPC1P11,
TMPRSS11B, IARS2P1, HTN1, ADGRF1, HTN3, AMD1P4, IYD, SLC5A5, ANKLE1, DELEC1, STRN3, UGT2A1, FBXO48, LDHC, PKD1L2, RANBP17, THRAP3, CRACR2A, SERPINA10, C4BPB, IKZF3, EPPIN, SLC22A25, SPATA6L, RP1-76C18.1,
LINC02898, CFAP69, GCSAML, MTPAP, GADL1, ARHGAP15, NANOG, HTR3B, ADH4, ZC3H11D, RP11-286N22.8, LY9, ALPK1, TMC2, TCAF2, SACK1F, LYL1, MCTP2, STAG3L3, LSM12, SEC14L6, RP11-386I23.1, CTD-2554C21.2, CCL28, CSNK1A1,
MEFV, RP11-568K15.1, AICDA, C3orf49, RP11-572P18.1, TMEM182, AKR1B15, KCNE1, NXNL2, ZBTB8B, ATP6V0D2, KLRD1, ZNF506, ARID2, SYCP1, ACSM2B, SLC34A2, CTD-2301A4.3, GBP4, C5AR2, SNX29P2, REXO1L1P, EYS, RP11-641C17.3, TRAPPC3L,
TMEM154, SPN, MYOM3, HPSE, CYB5R5, MDS2, AL365202.1, ZC3H12D, HAMP, CDH17, CTC-281F24.3, PAFAH1B2, MEIOC, KCNE4, MMS22L, CCDC122, PAN3, UBA6, NOTO, SLC30A2, PLIN5, LRRC74B, MDM4, AEBP2, PINLYP,
ATP8B3, RNF125, ALG10B, DYNAP, SH2D6, ABCA9, ACKR2, LCLAT1, C2orf68, WTAP, KLRK1, HRG, RP11-455G16.1, KCNJ5, STXBP4, CLLU1, OTUD6A, PPP1R36, TMPRSS4, THUMPD1, LRRC57, APELA, IQCF3, RP11-74M13.4, RP4-635E18.9,
TMEM41B, KLF8, CRX, POLR2J3, AL137860.1, CYSLTR1, ZNF812P, SH2D3A, DCLRE1C, PIWIL3, CHP1, ATP10B, ZNF716, MRPS6P2, MS4A10, FYB2, GSTO2, OCLN, FAM106A, GOLGA2P11, ZNF284, C6orf132, TMEM212, RP11-10O17.1, RP11-848P1.9,
C4orf36, HELB, TRIM72, RP11-551L14.4, PCBD2, REDIC1, IGFL4, EYA3, CSPG4P12, CA5A, CCDC38, XDH, LDHB, PDCD6IPP2, OR4A14P, NLRP12, AC156455.2, TMEM33, FAM76A, RP11-169L17.3, KLHL33, MLANA, PCDHA4, DENND2C, CCDC125,
LRRC37A2, ADNP, RGPD5, POLG2, TLCD2, MIER1, STAG3L2, NUP107, DSG3, ETNK1, RP11-333E13.4, PTBP2, EIF4E, ESR2, SLC6A14, ASB4, AC066615.1, CFAP221, TLK1, FCN1, BSND, CLEC4C, CA6, TSLIG3C, LPAL2,
FAM227A, RHBG, ZNF518B, ADGRE2, LECT2, CRLF3, USHBP1, EFCAB6, MZB1, TMEM209, SLC25A45, MYLK3, LHFPL5, SAR1A, ZNF527, TNFSF14, CNOT9, AP002962.1, KCNG4, SREK1, COLEC11, LIX1, FCAR, RBBP4P1, RP11-428G5.7,
XRRA1, TMEM105, GYG2P1, LRRC25, TOR1AIP2, GSDMA, GFI1B, FABP2, ZNF519, SLC5A1, NPFFR1, CCNC, RP11-231P20.2, CASP8, CAPZA1, RP1-217P22.2, NLRP11, CTD-2311M21.2, OR7D2, IL12RB1, MAPK1IP1L, MARCKSL1P2, C2orf81, CASP10, SRSF6
